# pontocerebellar hypoplasia type 1

Organism: Homo sapiens
Source: GenCC gene-disease validity submissions

Genes (6):
- EXOSC3 (exosome component 3): supportive (autosomal recessive, Orphanet) PMID:22544365 PMID:25144110
- EXOSC8 (exosome component 8): supportive (autosomal recessive, Orphanet) PMID:24989451
- SLC25A46 (solute carrier family 25 member 46): supportive (autosomal recessive, Orphanet) PMID:28637197
- AGTPBP1 (ATP/GTP binding carboxypeptidase 1): supportive (autosomal recessive, Orphanet) PMID:30976113
- EXOSC9 (exosome component 9): supportive (autosomal recessive, Orphanet) PMID:29727687
- VRK1 (VRK serine/threonine kinase 1): supportive (autosomal recessive, Orphanet) PMID:19646678

Identifier: MONDO:0016396
